CRNN (Homo sapiens): relations recorded in curated interaction databases

CRNN interacts with AKT1 (IntAct/BioGRID) [PMID 34591612]; ANXA5 (IntAct/BioGRID) [PMID 27173435]; AURKC (IntAct/BioGRID) [PMID 32707033]; B3GNT5 (BioGRID) [PMID 33961781]; C1orf162 (IntAct/BioGRID) [PMID 28514442, 33961781]; CDC34 (BioGRID) [PMID 29564676]; CDK11A (BioGRID) [PMID 26186194]; CIMAP3 (BioGRID) [PMID 26186194, 33961781]; COMMD1 (BioGRID) [PMID 33961781]; CORO1C (BioGRID) [PMID 33961781]; DCTN5 (BioGRID) [PMID 33961781]; DDX54 (BioGRID) [PMID 33961781]; DNAH17 (BioGRID) [PMID 33961781]; DOT1L (BioGRID) [PMID 35850772]; EBF2 (BioGRID) [PMID 33961781]; EIF5B (IntAct/BioGRID) [PMID 27173435]; ENG (IntAct/BioGRID) [PMID 31540324]; ERCC3 (BioGRID) [PMID 33961781]; FNBP4 (BioGRID) [PMID 33961781]; FNDC5 (BioGRID) [PMID 33961781]; FRMD1 (IntAct/BioGRID) [PMID 28514442, 33961781]; FTH1 (IntAct/BioGRID) [PMID 28514442, 33961781]; GAS2L1 (BioGRID) [PMID 33961781]; GPI (IntAct/BioGRID) [PMID 27173435]; GPN3 (IntAct/BioGRID) [PMID 26186194, 28514442, 33961781].
CRNN interacts with GTF2A2 (BioGRID) [PMID 33961781]; HSF2 (BioGRID) [PMID 33961781]; IDH2 (IntAct/BioGRID) [PMID 27173435]; KIR2DS2 (IntAct/BioGRID) [PMID 26186194, 28514442, 33961781]; KRAS (BioGRID) [PMID 30639242]; LMO4 (IntAct/BioGRID) [PMID 32296183]; LY86 (BioGRID) [PMID 33961781]; NKAP (BioGRID) [PMID 33961781]; NOP10 (BioGRID) [PMID 33961781]; NPB (IntAct/BioGRID) [PMID 28514442, 33961781]; NRM (IntAct/BioGRID) [PMID 28514442, 33961781]; NSD3 (BioGRID) [PMID 21555454]; NSL1 (IntAct/BioGRID) [PMID 26186194, 28514442, 33961781]; NUP54 (IntAct/BioGRID) [PMID 28514442, 33961781]; OMP (BioGRID) [PMID 33961781]; OR13C3 (BioGRID) [PMID 33961781]; PA2G4 (IntAct/BioGRID) [PMID 27173435]; PBX4 (BioGRID) [PMID 33961781]; PDIA3 (IntAct/BioGRID) [PMID 27173435]; PDIK1L (IntAct/BioGRID) [PMID 32707033]; PRXL2A (BioGRID) [PMID 33961781]; RAG2 (BioGRID) [PMID 33961781]; RAP1GDS1 (BioGRID) [PMID 33961781]; RCAN2 (IntAct/BioGRID) [PMID 26186194, 28514442, 33961781]; RTCA (BioGRID) [PMID 33961781].
CRNN interacts with SCAMP2 (BioGRID) [PMID 33961781]; SFTA2 (IntAct/BioGRID) [PMID 28514442, 33961781]; SLMAP (IntAct/BioGRID) [PMID 28514442, 33961781]; SND1 (IntAct/BioGRID) [PMID 27173435]; SNRPB2 (IntAct/BioGRID) [PMID 27173435]; SNW1 (BioGRID) [PMID 33961781]; SNX15 (BioGRID) [PMID 33961781]; SQSTM1 (IntAct) [PMID 20562859]; SRRT (BioGRID) [PMID 33961781]; SSX2IP (IntAct/BioGRID) [PMID 28514442, 33961781]; STIP1 (BioGRID) [PMID 33961781]; STK11 (BioGRID) [PMID 33961781]; TIMM10 (BioGRID) [PMID 33961781]; TMEM141 (BioGRID) [PMID 33961781]; TMEM231 (BioGRID) [PMID 33961781]; TNFRSF19 (IntAct/BioGRID) [PMID 28514442, 33961781]; TRAP1 (IntAct/BioGRID) [PMID 27173435]; TRIM25 (BioGRID) [PMID 29117863]; TRIM66 (BioGRID) [PMID 31753913]; UBE2N (IntAct/BioGRID) [PMID 27173435]; UCP2 (IntAct/BioGRID) [PMID 26186194, 28514442, 33961781]; UTP11 (IntAct/BioGRID) [PMID 26186194, 28514442, 33961781]; VIRMA (BioGRID) [PMID 29507755]; WDR59 (IntAct/BioGRID) [PMID 28514442, 33961781]; WWOX (BioGRID) [PMID 24550385].
CRNN interacts with ZBTB1 (BioGRID) [PMID 24657165]; ZNF154 (BioGRID) [PMID 33961781]; ZNF550 (BioGRID) [PMID 33961781].